Organism: Homo sapiens
Source: Harmonizome
SNP-phenotype associations curated by ClinVar users from various sources

Cone-rod dystrophy 18: RAB28
Epilepsy, partial, with variable foci: DEPDC5
Progressive myositis ossificans: ACVR1
  .A connective tissue disease that is characterized by progressive ossification of skeletal muscle, fascia, tendons, and ligaments and has_material_basis_in heterozygous mutation in the ACVR1 gene. (Human Disease Ontology, DOID_13374)
Periventricular nodular heterotopia 6: ERMARD
Mucopolysaccharidosis type VII: GUSB
Cushing's symphalangism: NOG
  An autosomal dominant disease that is characterized by ankylosis of the proximal interphalangeal joints, carpal and tarsal bone fusion, and conductive deafness. (Human Disease Ontology, DOID_0050788)
Facioscapulohumeral muscular dystrophy 2: SMCHD1
Native American myopathy: STAC3
  Native American myopathy (NAM) is a neuromuscular disorder characterized by weakness, arthrogryposis, kyphoscoliosis, short stature, cleft palate, ptosis and susceptibility to malignant hyperthermia during anesthesia. (Orphanet Rare Disease Ontology, Orphanet_168572)
Cardiomyopathy, dilated, 1u: PSEN1
Dilated cardiomyopathy 3B: DMD
Hereditary neuralgic amyotrophy: SEPTIN9
Corneal dystrophy, fuchs endothelial, 6: ZEB1
Osteogenesis imperfecta: COL1A1, COL1A2
  An osteochondrodysplasia that has_material_basis_in a deficiency in type-I collagen which results_in brittle bones and defective connective tissue. (Human Disease Ontology, DOID_12347)
Osteogenesis imperfecta type 7: CRTAP
Glomerulopathy with fibronectin deposits 2: FN1
Leukoencephalopathy with ataxia: CLCN2
Ataxia-telangiectasia variant: ATM
Megalencephalic leukoencephalopathy with subcortical cysts 2a: HEPACAM
Spherocytosis type 2: SPTB
Beta-hexosaminidase a, pseudodeficiency of: HEXA
Myopathy, tubular aggregate, 2: ORAI1
Dowling-Degos disease 2: POFUT1
Schnyder crystalline corneal dystrophy: UBIAD1
Dilated cardiomyopathy 1X: FKTN
Severe myoclonic epilepsy in infancy: SCN1A
  An epilepsy that is characterized by frequent febrile seizures with onset before 1 year. (Human Disease Ontology, DOID_0060171)
Limb-girdle muscular dystrophy-dystroglycanopathy, type C4: FKTN
Nemaline myopathy 7: CFL2
Pustular psoriasis, generalized: IL36RN
Endocrine-cerebroosteodysplasia: CILK1
Progressive intrahepatic cholestasis: ATP8B1

Collection: ClinVar Gene-Phenotype Associations
